Organism: Homo sapiens
Source: Probes & Drugs

Targets (6):
- USP7 (ubiquitin specific peptidase 7): biochemical pActivity 5.16
- USP5 (ubiquitin specific peptidase 5): biochemical pActivity 5.07
- USP4 (ubiquitin specific peptidase 4): biochemical pActivity 5.41
- USP2 (ubiquitin specific peptidase 2): biochemical pActivity 5.14
- REP: biochemical pActivity 5.88
- USP8 (ubiquitin specific peptidase 8): biochemical pActivity 5.31

Compound: PR-619
